Gene list: positive regulation of response to extracellular stimulus
Species: Homo sapiens
Database: Harmonizome dataset GO Biological Process Annotations
Description: Any process that activates, maintains or increases the rate of a response to an extracellular stimulus. (Gene Ontology, GO_0032106)
Link: http://amigo.geneontology.org/amigo/term/GO:0032106
Set type: biological process
Association: gene-biological process associations from curated gene annotations
Measurement: association by literature curation

Genes (22):
GHRL TRIM13 SNW1 SUPT5H BECN1 WAC LARP1 OPRM1 SIRT1 WDFY3 ATG7 SCOC NPY RAB12 PAFAH1B2 RALB GHSR SQSTM1 CYP27B1 ELAPOR1 ULK1 PINK1
